# GO0048147 negative regulation of fibroblast proliferation

Organism: Homo sapiens
Source: miEAA, miRWalk GO mature

microRNAs (86):
- hsa-let-7a-5p
- hsa-let-7b-5p
- hsa-let-7c
- hsa-let-7c-5p
- hsa-let-7e-5p
- hsa-let-7f-5p
- hsa-let-7g-5p
- hsa-miR-1-3p
- hsa-miR-100-5p
- hsa-miR-101-3p
- hsa-miR-10b-5p
- hsa-miR-122-5p
- hsa-miR-124-3p
- hsa-miR-125a-5p
- hsa-miR-125b-5p
- hsa-miR-1285-3p
- hsa-miR-1301-3p
- hsa-miR-132-3p
- hsa-miR-133a-3p
- hsa-miR-135a-5p
- hsa-miR-145-5p
- hsa-miR-148b-3p
- hsa-miR-149-5p
- hsa-miR-150-5p
- hsa-miR-155-5p
- hsa-miR-15a-5p
- hsa-miR-16-5p
- hsa-miR-17-5p
- hsa-miR-18a-3p
- hsa-miR-193b-3p
- hsa-miR-195-5p
- hsa-miR-196a-5p
- hsa-miR-197-3p
- hsa-miR-20a-3p
- hsa-miR-20a-5p
- hsa-miR-21-3p
- hsa-miR-21-5p
- hsa-miR-214-3p
- hsa-miR-221-3p
- hsa-miR-222-3p
- hsa-miR-23b-3p
- hsa-miR-24-3p
- hsa-miR-25-3p
- hsa-miR-26a-5p
- hsa-miR-26b-5p
- hsa-miR-27a-3p
- hsa-miR-296-5p
- hsa-miR-30a-5p
- hsa-miR-30d-5p
- hsa-miR-32-5p
- hsa-miR-320a-3p
- hsa-miR-320b
- hsa-miR-324-3p
- hsa-miR-324-5p
- hsa-miR-335-5p
- hsa-miR-338-3p
- hsa-miR-340-5p
- hsa-miR-34a-5p
- hsa-miR-34b-3p
- hsa-miR-34b-5p
- hsa-miR-34c-5p
- hsa-miR-365a-3p
- hsa-miR-370-3p
- hsa-miR-378a-3p
- hsa-miR-380-5p
- hsa-miR-421
- hsa-miR-423-5p
- hsa-miR-429
- hsa-miR-449c-5p
- hsa-miR-451a
- hsa-miR-454-3p
- hsa-miR-484
- hsa-miR-485-5p
- hsa-miR-504-5p
- hsa-miR-513a-3p
- hsa-miR-590-3p
- hsa-miR-605-5p
- hsa-miR-608
- hsa-miR-612
- hsa-miR-615-3p
- hsa-miR-744-5p
- hsa-miR-92a-3p
- hsa-miR-92b-3p
- hsa-miR-941
- hsa-miR-98-5p
- hsa-miR-99a-5p
